Transcription factor: TPRX1 (tetrapeptide repeat homeobox 1)
Species: Homo sapiens
Database: ChEA3 tissue library, retina
Content: genes co-expressed with the factor in samples of this tissue

Co-expressed genes (300):
C2orf69P1 AP1B1P2 TFF1 TPH1 SPRR2F RP11-304C16.2 ATP5F1BP1 OR4D5 OR6M3P SPATA31E1 RAC1P9 RP11-304C16.3 RP11-249C24.12 ATP5PBP7 RP11-451J24.1 AC079305.5 RP6-29D12.3 RPS15AP25 RPS15AP9 RP11-438F14.10 VDAC1P10 RP11-543E8.2 LHX8 MTND4LP21 ZNF676
PGAM1P2 ZNF723 RP11-759L5.2 VN1R76P RPS23P7 RP11-1180F24.3 OR10G9 ASS1P6 POTEJ AC099535.4 RPL7P5 BRWD1P1 RP11-329A14.2 RP11-392C20.1 AC108039.1 RP3-406A7.1 RPSAP28 ZNF729 RP11-672L10.5 BIRC8 AC011155.1 RP11-524L6.2 RPL34P33 ZNF680P1 CYCSP48
AC068137.13 AC092170.1 AC006445.6 CCNQP2 RAD23BP2 OR13H1 TMEM225 RP11-352B15.5 ARL2BPP2 RP11-28P17.3 SLC25A5P8 C1DP2 CTD-3093M3.1 AC004920.2 RP11-571E6.1 RP11-301G21.1 COX5BP1 TNPO1P2 FRG1 RP4-580O19.2 BNIP3P36 SNRPGP8 RP11-538P18.1 AC010492.2 IMPDH1P11
ST6GALNAC5 RPS8P3 RP11-347C18.1 AC114755.4 ARL6IP1P1 RP11-315O8.1 TOMM20P2 MTCL1P1 RPS4XP17 SDC4P RPL19P14 RP11-147K6.2 XTBD1P1 TRIM34 RP3-352A20.1 OR10G8 IGLVI-20 GS1-466O4.5 RARRES2P7 ATP5MC2P1 RARRES2P10 RP11-299H22.4 TUBB4BP5 VN1R69P RP4-803A2.1
CTC-661I16.2 PPEF1 AC087651.1 AGGF1P7 AC002523.1 MT1P3 RPS17P11 CCNQP3 RPS4XP21 MTRNR2L13 PPP6R2P1 GAPDHP51 ATP6V1E1P1 RP11-408E1.1 ZNF98 RP6-218J18.2 AC079112.1 RP5-1050K3.3 RPL21P6 KRT89P TRPC5OS C2orf69P2 KB-1205A7.1 RP1-146I3.1 OR10G4
TBCAP1 RP11-101B14.1 RP1-50A13.1 RP11-129H15.4 VDAC1P2 RP11-967K21.2 LHX5 RP11-59O2.1 OR2T10 OR2G6 RP11-716A19.3 RP11-107C16.2 RP13-75G22.1 AC104389.31 GPLD1 AMY1A RPL36AP35 OR10S1 RPL36AP6 RP11-983C2.1 RPSAP31 RP11-26F2.2 RP11-1217F2.1 ZFYVE9P1 SGCD
RPL17P51 PTMAP8 TUBB4BP7 RPS7P6 EIF5P1 OR1AA1P GAPDHP54 MNX1 KCNT2 BNIP3P30 RP1-101G11.2 WDFY2 RP13-177J6.3 RP11-369J21.11 RP11-313E4.1 AC009502.1 GAPDHP63 RP1-154J13.2 CTA-714B7.4 RP11-109P14.8 RP11-92C4.4 CENPF DUXAP6 INSM2 CHCHD3P1
AC000077.2 MTRNR2L3 P2RY10BP IGDCC3 AMYP1 ZNF257 NPM1P43 ALDH7A1P3 RP4-724P12.1 RP11-204K16.1 RP1-136J15.5 CTC-308K20.4 RP11-3J11.1 RP1-154J13.3 ZNF560 CTSL3P CTB-158E9.2 AC092573.2 MSH6 CTB-23I7.2 ELOVL2 RPLP1P11 RP11-467N20.7 RP13-347D8.1 RP11-166J22.1
LRFN2 TP53TG3HP AKAP13 HSPA1B ZNF99 ZPLD1 RP11-472F19.1 RP11-560G2.2 CDV3P1 MRM3P2 GVINP2 RP11-763B22.7 NF1P3 RP5-945F2.1 UBBP1 JARID2 HLA-DRB8 GAPDHP46 FANCL RP11-183C12.1 OR5AW1P RP11-369G6.2 TEX14 RP11-275A14.1 FTH1P5
DUXB SUCLA2P3 RP11-76H14.5 RP11-416L21.2 RP5-837J1.1 MYH10 RP11-963H1.1 MCM3 ZNF728 GJA6P RP11-145O15.2 NF1P12 UBBP4 TBC1D3F PRPS1P1 QRFPR FAM135B HSPA1L TAF1B VTA1P2 EYA2 SNRPCP8 ZNF625 DEK RPSAP23
NOS1AP ISL2 CCNQP1 RP11-305L7.5 RPL17P20 CTB-56J15.1 ZNF208 PKLR AC007064.29 ACTR3P3 AC017079.3 SALL1 GUSBP10 RPL10L HELLS PTCH2 TJP3 MSH2 AC018735.1 KCNS2 RP11-299H22.3 GPC5 ZNF730 CLUHP6 SLC2A2
EXOC2 PCDHB5 INSYN1 RP11-465I4.3 ZNF679 CTD-2538A21.1 RP11-636N17.1 SUMO1P2 NDUFB9P2 KIAA1586 RP11-713H12.2 ATL2 AGL PIN4P1 DYNLL1P3 DHX57 PKMP2 EEF1A1P27 RP11-12P19.2 RP11-481K9.4 DNM1P33 RP11-388B24.4 SNX6P1 TUBB1P1 RP11-616M22.9
